Organism: Schizosaccharomyces pombe
Source: PomBase single-locus phenotype annotations

Genes whose perturbation gives this phenotype (2):
- pap1 (DNA-binding transcription factor, oxidative stress-responsive Pap1/Caf3): pap1delta (deletion, reporter gene assay) PMID:16258240
- tht1 (nuclear membrane protein Tht1): tht1-C65A,C78A (amino_acid_mutation, Overexpression, Western blot assay) PMID:36650056

Phenotype: decreased protein level in stationary phase
A cell phenotype in which the amount of protein measured in a cell is lover than normal when the population in which the cell is found is in stationary phase. Total protein or a specific protein may be affected.
Identifier: FYPO:0003967
Synonyms: reduced protein level in stationary phase
Parent terms: is a decreased protein level
